Organism: Homo sapiens
Source: Enrichr library Rare Diseases GeneRIF ARCHS4 Predictions
Set type: genes associated with a disease
Resource: https://www.ncbi.nlm.nih.gov/gene/about-generif

Genes (200):
PLOD1, MVP, TAOK2, JCAD, BCL9L, BCAR1, IDUA, RBMS2, PPP1R12C, THBS1, ENG, PSG4, MMP2, HSPG2, SVEP1, HDAC7, RRBP1, ACAP3, COL1A1, MICAL2, PHRF1, BMP1, SORBS3, COL6A1, COL12A1,
PSG11, IGFBP4, PDCD1LG2, ATN1, LRP1, PSG3, MYLK, PSG9, MMP14, SELENON, ZC3H7B, SERPINH1, CNOT12, SKI, CAV1, LTBP2, ZNF469, PXN, TIMP2, OSMR, NDST1, COL6A2, FBN1, COL4A2, HEG1,
PHLDB1, COL18A1, PKD1P1, GH2, SCARF2, TRIO, CIC, NID2, ITGA2, LAMC1, SH3PXD2A, CREB3L1, MAFK, INTS1, EPAS1, NRP1, PPARD, MARVELD1, CCND1, PTPN23, NT5E, POFUT2, ADAM12, PAPPA, PCDHGB5,
MXRA8, MICALL1, ANKRD52, ITGA3, LOXL1, PXDN, CSHL1, CAVIN1, NCOR2, MYO1C, NFIC, NIBAN2, PLAU, PDLIM7, ECE1, TRPA1, PIEZO1, ACTN1, SYDE1, RPS6KA2, THSD4, FN1, CDC42BPB, MPRIP, CAPN2,
VASN, PLXNB2, RAI14, LAMB2, CSH2, SEC61A1, PDGFRB, FRMD6, RAI1, EMILIN1, NOTCH4, CYTH3, LTBP3, SCAF1, PSG6, MYOF, EHD2, CSH1, EVC, SLC39A13, RCN3, FSTL1, AC255361.1, PVR, NHERF2,
CEP170B, MAP3K6, KANK2, PIP5K1C, TSPAN4, ITGB1, MYH9, LAMB1, CKAP4, DDR2, SUPT6H, CD248, TPM4, NCKAP5L, SIN3B, ARFGAP1, CDC42EP1, SGSM2, INPPL1, CLIC4, DKK3, ZDHHC8, COL6A3, VEGFC, CD151,
CHPF2, CLMP, DOCK6, GREM1, EFEMP2, ATP2B4, TGFBR2, PALM2AKAP2, GPC1, SMTN, SHC1, TMEM184B, EXT1, TRAM2, CYP19A1, ZSWIM8, FLNA, TNS2, DAPK3, MRGPRF, TNRC18, PLXNA3, LOXL2, LMNA, CRIM1,
PLXND1, WNT5B, TMEM158, ADGRA2, HDLBP, MRC2, PSG1, TRIOBP, KIRREL1, PSG5, GAS6, RAB11FIP5, GPR78, BGN, PARVA, ACTN4, ARHGEF17, SLC12A4, BDKRB2, TMEM259, TLN1, FKBP10, RHBDF1, COL16A1, INF2

Gene set: Chylous ascites
